GO term: glyoxalase III activity
Species: Pseudomonas aeruginosa PAO1
Database: Gene Ontology annotations
Description: Catalysis of the reaction: methylglyoxal + H2O = D-lactate.
Identifier: GO:0019172
Synonyms: (R)-lactate hydro-lyase; D-lactate dehydratase
Parent terms: is a hydro-lyase activity
Aspect: molecular function
Evidence codes: IBA biological aspect of ancestor

Genes annotated directly: enables, IBA (5):
PA1135, PA2719, PA4171, PA4336, pfpI
